Organism: Homo sapiens
Source: ChEA3 tissue library, osteoblast
Content: genes co-expressed with the factor in samples of this tissue

Co-expressed genes (300):
FNTA, ERMARD, LYPLAL1, TRMT11, ELP2, HIBCH, BCAS3, PCMTD1, RRN3P1, N4BP2L2, ANKRA2, RWDD2A, FBXL5, TCAIM, ZNF277, ZFP14, TYW5, TMEM135, TRIM22, SNX14, TSLIG2, PARP8, MIMS2, SAMTOR, CCDC66,
FIG4, BBS2, OSBPL10, APPBP2, DYNC2LI1, CLN5, DNAI4, VPS8, CCNG1, ATOSA, AIG1, RMDN2, RP11-437B10.1, VMP1, RRAGB, PTCH2, SLC35F5, CLHC1, DRAM2, ETNK1, ORMDL1, POLR2M, CRBN, PIGB, FBXO38,
RP11-403I13.4, EFCAB5, STRADB, PRKCI, ZNF91, IFT80, ZNF529, MCCC1, RP11-33B1.1, TBCK, EPN3, PTCHD4, CAPN7, ZNF846, SCYL3, RCHY1, PPP1R2, SPAG16, ZNF75A, GLS, ZNF626, HIBADH, ZMYM6, SPATA7, CREBRF,
TMEM106B, PUS10, ANKAR, ANAPC4, TMEM67, LRRC28, UBE2Q2P1, KLHDC2, RRM2B, DNAH14, C8orf44, PCNX2, COG2, ATM, ATF2, GK5, ZNF585A, CLIP4, CREBL2, TMEM161B, STX7, SAR1B, RHOF, ZNF814, CARF,
BAZ2B, TTC14, LPAR6, DAPK1, SNX13, ZNF197, ZMYM5, N4BP2L1, FGFR1OP2, FBXO22, PPM1K, LTA4H, CPN2, TRIM23, SCART1, EFHC1, ARL14EP, MIER1, ME3, TBC1D32, CATSPERE, RP11-632K20.7, TP53INP1, ZNF606, HPS5,
SEPSECS, DENND4A, RB1CC1, YIPF4, SEC22A, NDUFAF7, ZNF638, MARCKSL1P1, PTPN4, UBE2W, ZNF436, ZNF493, ACSM3, ZNF717, DCAF10, FBXO33, TANK, LZTFL1, H2AC6, AMN1, KRABD5, MARCHF2, ICE2, ZNF571, SNX7,
ZNF701, DNAH1, MDM2, PARGP1, ACP6, CFL1P1, BCKDHB, MUC21, ATE1, NADK2, ZNF641, EFCAB7, SPATA6L, RFK, SLC38A6, CTC1, TBC1D12, WDR11, ZNF37BP, PMS1, MAP4K3, ZNF227, RP3-449O17.1, PDXDC2P, ZNF280D,
VPS50, VPS13A, ACVR2A, POLN, RP11-705C15.2, RP11-1023L17.1, GXYLT2, MPDZ, MTRF1, ANKRD10, C6orf163, ITPRID1, TBC1D29P, H4C8, MTERF1, TRAPPC3L, VPS41, BSPRY, TSPAN19, FBXO25, CCDC144BP, ABHD18, CD180, DCDC2B, LIX1,
RP11-504P24.3, PLA2R1, IFT27, LDHAL6A, CYP20A1, AF011889.5, RPS4XP5, NNMT, TRIM13, TRMT44, ARL15, ZNF133, CEP95, ZNF875, CARINH, DOP1A, JMY, RP11-8L18.2, ZNF781, NLK, DCUN1D1, TRAPPC13, PCDHB13, CIBAR1, OXR1,
LMCD1, H3C6, ZNF224, ANKRD36, CEPT1, TTC34, SCAI, ZNF225, DHX40, NAA30, CLLU1, SNX6, LETMD1, SLC2A11, ZNF772, ZNF417, ZNF33A, ZFP90, HBP1, PMPCB, MPLKIP, RAB33B, CROCCP3, STX17, SERINC1,
GOLM2, SETD6, ZNF333, TMEM41B, TTBK2, RCOR3, RP11-551L14.4, TTC33, PCCA, HELQ, REEP3, UBE2Q2P2, RAB11FIP1P1, PEX13, OPTN, GPALPP1, SPAST, FCSK, ZMAT3, DST, PLEKHM1P1, SLC24A2, PSEN1, PSTK, FBXO3,
GVQW1, PEX1, INTS8, NMRK1, KLHL24, ASB8, RARS2, ZNF546, GOLGA2P11, TBL1XR1, DMRTA1, C3orf62, C18orf32, AC024560.3, AFTPH, EFCAB6, ALDH6A1, RP11-43F13.1, BKGD, DTWD1, RNLS, HECA, ACSM2B, TCP11L2, ZNF776

Transcription factor: ZNF226 (zinc finger protein 226)
